Transcription factor: TEAD4 (TEA domain transcription factor 4)
Species: Homo sapiens
Database: ChEA3, Enrichr query co-occurrence library
Content: the 300 genes that most often appear with the factor in gene lists submitted for enrichment analysis

Co-occurring genes (298):
BHLHE40, AURKB, MYC, NCOA3, HOOK2, FOSL1, EGR1, CCN1, PXDN, CCND1, CDKN1A, LRIG1, CCN2, TNFRSF12A, SLC7A5, EPHA2, RRM2, THBS1, FANCA, TUBB6, GDF15, KLF4, MYBL2, FOS, FOXM1,
SERPINE1, DUSP5, SGK1, DLEC1, PLAUR, DDR2, TINAGL1, CDC20, DUSP6, PTP4A3, ID1, ETV4, HMGA1, UPP1, DDIT4, POLR1G, ATF3, MT2A, CHEK2, HBEGF, SOCS3, CELSR1, CD44, ADM, POLR1B,
KRT18, SPHK1, RUNX1, HOOK1, CDC6, SERPINB8, MTHFD2, HMOX1, ETS1, IER3, UBE2C, VSIG2, GPRC5A, JUN, BIRC5, TGM2, COL4A1, CEBPB, PODXL, PRNP, LRP8, PSAT1, SOX9, MCM7, EMP1,
MAFF, CEBPD, KLF5, COL4A2, PLAU, PMAIP1, LONP1, JUNB, FST, TUBA4A, UHRF1, GATD3, GADD45B, BCL3, E2F1, DUSP4, SLCO4A1, SLC2A1, ANXA2, PHGDH, RGS16, HMGA2, CDC25A, ITGA3, CD9,
TK1, TOP2A, MCM5, MCM3, MKI67, EIF4EBP1, PHLDA1, TRIB3, ID3, CSTB, COL1A1, CXXC1, FHL2, ADAMTS1, LOXL2, TIMP1, MCM10, PKN1, MYOF, DPYSL2, FN1, FXYD5, AHNAK, PMEPA1, KIF2C,
TRIP13, ETS2, IGFBP3, EPAS1, CCNA2, HSPB1, CCNB1, FKBP5, MLF2, PDLIM1, ANXA3, FOSL2, MGLL, CDK1, DUSP12, SLC29A1, CDCA7, CDT1, ITGA6, CXCL10, LDLR, ACTN1, SLC7A1, PLK1, KRT8,
MRTFA, CAV1, SERPINH1, TPM1, TAGLN2, MCM6, LIF, DLGAP5, TNC, DTL, AURKA, LMNB1, CNTN1, PLPPR3, PGF, UCK2, CCL2, CAVIN1, CEP55, SLC25A21, SLC2A3, KLF6, EDN1, PRC1, NR4A1,
CENPF, S100A11, KLF2, VEGFA, AJUBA, SMAD3, ITGA5, TEAD1, TPX2, LAMC1, FGFR1, STC2, EXO1, SMIM29, KIF11, E2F2, SDC4, OSMR, ETV5, LMNA, TGFBI, TGIF1, BUB1, SLC1A5, NIBAN1,
EZH2, TAGLN, CTPS1, GPAT3, TBX3, CDKN3, KIF23, SPRY4, MELK, NDRG1, COL5A1, KIF20A, NES, SRMS, AKAP12, ANLN, SNAI1, DDAH1, SMAD6, PXMP2, CYP1B1, FJX1, ECT2, MELTF, CDH15,
ICAM1, DYSF, MAD2L1, ANK1, POPDC1, FSTL1, ASNS, ASS1, ELOVL6, SOX4, VIM, TM4SF1, CDCA8, MYO10, ANXA1, CTSC, TNS3, SMAD7, SACK1D, CDCA3, IFITM3, TIMP3, BMP4, CDC45, MCM4,
SLC20A1, TUBA1C, PBK, CD55, GATA2, PLK2, BCAT1, LGALS3, FEN1, PLPP3, SOAT2, HHAT, TRAF3, MTHFD1L, GADD45A, CKS2, DHRS3, KRT7, POLR2D, ITM2C, MME, HMGB2, RAI14, NFIB, SLC25A15,
GADD45G, DNPEP, FLNB, WWTR1, NEDD9, CDCA5, NUSAP1, ERRFI1, ASF1B, AMOTL2, HMMR, STAT3, EGR2, NOL6, FZD9, TRIB1, PTGS2, TXNIP, NOP2, NQO1, SOCS2, EGLN3, IRF1
